Set: abnormal cns myelination
Species: Homo sapiens
Database: Harmonizome dataset HPO Gene-Disease Associations
Description: An abnormality of myelination of nerves in the central nervous system. (Human Phenotype Ontology, HP_0011400)
Link: http://compbio.charite.de/hpoweb/showterm?id=HP:0011400
Set type: phenotype
Association: gene-phenotype associations by mapping disease genes to disease phenotypes
Measurement: association by data aggregation

Genes (102):
- ABAT (4-aminobutyrate aminotransferase)
- ACOX1 (acyl-CoA oxidase 1)
- ACY1 (aminoacylase 1)
- ADAR (adenosine deaminase RNA specific)
- ADGRG1 (adhesion G protein-coupled receptor G1)
- ADSL (adenylosuccinate lyase)
- AIMP1 (aminoacyl tRNA synthetase complex interacting multifunctional protein 1)
- ALDH3A2 (aldehyde dehydrogenase 3 family member A2)
- ASPA (aspartoacylase)
- BCAP31 (B cell receptor associated protein 31)
- BCS1L (BCS1 ubiquinol-cytochrome c reductase complex chaperone)
- BMP4 (bone morphogenetic protein 4)
- COX10 (cytochrome c oxidase assembly factor heme A:farnesyltransferase COX10)
- COX15 (cytochrome c oxidase assembly factor COX15)
- CSF1R (colony stimulating factor 1 receptor)
- CTC1 (CST telomere replication complex component 1)
- D2HGDH (D-2-hydroxyglutarate dehydrogenase)
- DARS1 (aspartyl-tRNA synthetase 1)
- EDNRB (endothelin receptor type B)
- EIF2B1 (eukaryotic translation initiation factor 2B subunit alpha)
- EIF2B2 (eukaryotic translation initiation factor 2B subunit beta)
- EIF2B3 (eukaryotic translation initiation factor 2B subunit gamma)
- EIF2B4 (eukaryotic translation initiation factor 2B subunit delta)
- EIF2B5 (eukaryotic translation initiation factor 2B subunit epsilon)
- ERCC3 (ERCC excision repair 3, TFIIH core complex helicase subunit)
- ERCC6 (ERCC excision repair 6, chromatin remodeling factor)
- ERCC8 (ERCC excision repair 8, CSA ubiquitin ligase complex subunit)
- FA2H (fatty acid 2-hydroxylase)
- FBXL4 (F-box and leucine rich repeat protein 4)
- FOXRED1 (FAD dependent oxidoreductase domain containing 1)
- GAA (alpha glucosidase)
- GALC (galactosylceramidase)
- GDAP1 (ganglioside induced differentiation associated protein 1)
- GFAP (glial fibrillary acidic protein)
- GJC2 (gap junction protein gamma 2)
- GLUL (glutamate-ammonia ligase)
- HSD17B4 (hydroxysteroid 17-beta dehydrogenase 4)
- HSPD1 (heat shock protein family D (Hsp60) member 1)
- HTRA1 (HtrA serine peptidase 1)
- HYCC1 (hyccin PI4KA lipid kinase complex subunit 1)
- IDUA (alpha-L-iduronidase)
- L2HGDH (L-2-hydroxyglutarate dehydrogenase)
- LMNB1 (lamin B1)
- LRPPRC (leucine rich pentatricopeptide repeat containing)
- MAT1A (methionine adenosyltransferase 1A)
- MCOLN1 (mucolipin TRP cation channel 1)
- MMUT (methylmalonyl-CoA mutase)
- MTTP (microsomal triglyceride transfer protein)
- NDUFA1 (NADH:ubiquinone oxidoreductase subunit A1)
- NDUFA10 (NADH:ubiquinone oxidoreductase subunit A10)
- NDUFA11 (NADH:ubiquinone oxidoreductase subunit A11)
- NDUFA12 (NADH:ubiquinone oxidoreductase subunit A12)
- NDUFA2 (NADH:ubiquinone oxidoreductase subunit A2)
- NDUFA9 (NADH:ubiquinone oxidoreductase subunit A9)
- NDUFAF1 (NADH:ubiquinone oxidoreductase complex assembly factor 1)
- NDUFAF2 (NADH:ubiquinone oxidoreductase complex assembly factor 2)
- NDUFAF3 (NADH:ubiquinone oxidoreductase complex assembly factor 3)
- NDUFAF4 (NADH:ubiquinone oxidoreductase complex assembly factor 4)
- NDUFAF5 (NADH:ubiquinone oxidoreductase complex assembly factor 5)
- NDUFAF6 (NADH:ubiquinone oxidoreductase complex assembly factor 6)
- NDUFB3 (NADH:ubiquinone oxidoreductase subunit B3)
- NDUFB9 (NADH:ubiquinone oxidoreductase subunit B9)
- NDUFS1 (NADH:ubiquinone oxidoreductase core subunit S1)
- NDUFS2 (NADH:ubiquinone oxidoreductase core subunit S2)
- NDUFS3 (NADH:ubiquinone oxidoreductase core subunit S3)
- NDUFS4 (NADH:ubiquinone oxidoreductase subunit S4)
- NDUFS6 (NADH:ubiquinone oxidoreductase subunit S6)
- NDUFS7 (NADH:ubiquinone oxidoreductase core subunit S7)
- NDUFS8 (NADH:ubiquinone oxidoreductase core subunit S8)
- NDUFV1 (NADH:ubiquinone oxidoreductase core subunit V1)
- NDUFV2 (NADH:ubiquinone oxidoreductase core subunit V2)
- NUBPL (NUBP iron-sulfur cluster assembly factor, mitochondrial)
- PDHA1 (pyruvate dehydrogenase E1 subunit alpha 1)
- PDYN (prodynorphin)
- PEX1 (peroxisomal biogenesis factor 1)
- PEX13 (peroxisomal biogenesis factor 13)
- PEX19 (peroxisomal biogenesis factor 19)
- PEX7 (peroxisomal biogenesis factor 7)
- PHGDH (phosphoglycerate dehydrogenase)
- PLP1 (proteolipid protein 1)
- POLR3A (RNA polymerase III subunit A)
- POLR3B (RNA polymerase III subunit B)
- PRPS1 (phosphoribosyl pyrophosphate synthetase 1)
- PSAP (prosaposin)
- QARS
- RBM8A (RNA binding motif protein 8A)
- RMND1 (required for meiotic nuclear division 1 homolog)
- RNASEH2A (ribonuclease H2 subunit A)
- RNASET2 (ribonuclease T2)
- SAMHD1 (SAM and HD domain containing deoxynucleoside triphosphate triphosphohydrolase 1)
- SDHA (succinate dehydrogenase complex flavoprotein subunit A)
- SHANK3 (SH3 and multiple ankyrin repeat domains 3)
- SLC16A2 (solute carrier family 16 member 2)
- SLC33A1 (solute carrier family 33 member 1)
- SNIP1 (Smad nuclear interacting protein 1)
- SOX10 (SRY-box transcription factor 10)
- SPTAN1 (spectrin alpha, non-erythrocytic 1)
- STXBP1 (syntaxin binding protein 1)
- SUMF1 (sulfatase modifying factor 1)
- SURF1 (SURF1 cytochrome c oxidase assembly factor)
- TUBB4A (tubulin beta 4A class IVa)
- UPB1 (beta-ureidopropionase 1)
